cytoplasmic structure defective early emb WBPhenotype:0000768
Caenorhabditis elegans, WormEnrichr library Phenotypes WormBase 2018

Set type: genes associated with a phenotype

Genes (13):
vps-32.1, etfb-1, nmt-1, did-2, vps-37, kin-19, hgrs-1, tsg-101, trd-1, lis-1, rack-1, ZK1098.9, usp-50
